# BIOCARTA_CD40_PATHWAY

Organism: Homo sapiens
Source: MSigDB 2026.2.Hs, BioCarta pathways

CD40L Signaling Pathway. The CD40 receptor was first associated with expression in B cells and the role it plays through its ligand CD40L (CD154) in moderating T cell activation. Broader expression may indicate a broader role for CD40 and CD40L in immune function and disease states such as transplant rejection and HIV infection. Disruption of CD40 interaction with CD40L may prove therapeutic in the treatment of autoimmune disorders or heart disease and modulation of the interaction may in the future be exploited in cancer treatment. As a member of the TNF receptor family, CD40 relies on interaction with TRAF proteins to mediate an intracellular signal in response to CD40L binding. The pathway downstream of TRAFs activates the transcription factor NF-kappaB through a kinase pathway involving map kinases, NIK (NF-kappaB inducing kinase) and I-kappa B kinases. Some CD40 responses like regulation of immunoglobulin expression might be mediated by NF-kappaB transcriptional activation.

Members (15):
- MAP3K1 (mitogen-activated protein kinase kinase kinase 1)
- CD40LG (CD40 ligand)
- MAP3K14 (mitogen-activated protein kinase kinase kinase 14)
- CD40 (CD40 molecule)
- TRAF3 (TNF receptor associated factor 3)
- IKBKB (inhibitor of nuclear factor kappa B kinase subunit beta)
- CHUK (component of inhibitor of nuclear factor kappa B kinase complex)
- DUSP1 (dual specificity phosphatase 1)
- IKBKG (inhibitor of nuclear factor kappa B kinase regulatory subunit gamma)
- NFKBIA (NFKB inhibitor alpha)
- ELP1 (elongator acetyltransferase complex subunit 1)
- TNFAIP3 (TNF alpha induced protein 3)
- TRAF6 (TNF receptor associated factor 6)
- RELA (RELA proto-oncogene, NF-kB subunit)
- NFKB1 (nuclear factor kappa B subunit 1)
